Organism: Drosophila melanogaster
Source: Alliance of Genome Resources curated wild-type expression

Genes expressed here (2):
- Ir75d (Ionotropic receptor 75d): (adult stage, in situ reporter) PMID:21940430
- rn (rotund): (adult stage, in situ reporter) PMID:24268416

Structure: adult olfactory receptor neuron Ir75d ac4
Olfactory receptor neuron Ir75d with its sensory dendrite in an antennal coeloconic sensillum ac4 (Silbering et al., 2011).
Identifier: FBbt:00110017
Synonyms: ionotropic receptor neuron Ir75d ac4; Ir75d ac4; ORN ac4B; ORN ac4Z; ORN Ir75d ac4
Parent terms: is a adult olfactory receptor neuron Ir75d
